Organism: Mus musculus
Source: NCI-Nature Pathway Interaction Database, Enrichment Map gene sets
Note: members projected from human orthologs

Genes (30):
Bad Blk Fgr Fkbp1a Fyn Grk5 Hck Klk6 Lck Lyn Maob Park7 Plcb2 Pld1 Pld2 Ppp2r5d Prkcd Prkn Ptk2b Slc6a3 Snca Sncaip Src Stub1 Syk
Th Tor1a Ube2l3 Uchl1 Yes1

Pathway: Alpha-synuclein signaling
